calcium channel regulator activity
Canis lupus familiaris, Gene Ontology annotations

Modulates the activity of a calcium channel.

Identifier: GO:0005246
Parent terms: is a ion channel regulator activity
Child terms with annotated genes: calcium channel inhibitor activity (5)
Aspect: molecular function
Evidence codes: IBA biological aspect of ancestor; IEA electronic annotation

Genes annotated directly (1):
- STIM2 (stromal interaction molecule 2): enables, IEA; IBA

Genes annotated directly: enables, IEA (10):
- CABP1 (calcium binding protein 1)
- CABP2 (calcium binding protein 2)
- CAV3 (caveolin 3)
- FKBP1B (FKBP prolyl isomerase 1B)
- GRM2 (glutamate metabotropic receptor 2)
- GRM7 (glutamate metabotropic receptor 7)
- PRKCB (protein kinase C beta)
- RASA3 (RAS p21 protein activator 3)
- STIM1 (stromal interaction molecule 1)
- TSPAN13 (tetraspanin 13)

Genes annotated directly: enables, IBA; IEA (8):
- CABP4 (calcium binding protein 4)
- CABP5 (calcium binding protein 5)
- CACNG1 (calcium voltage-gated channel auxiliary subunit gamma 1)
- CACNG6 (calcium voltage-gated channel auxiliary subunit gamma 6)
- GEM (GTP binding protein overexpressed in skeletal muscle)
- REM1 (RRAD and GEM like GTPase 1)
- RRAD (RRAD, Ras related glycolysis inhibitor and calcium channel regulator)
- STIMATE

Further genes annotated to more specific terms (4):
- MCUB (mitochondrial calcium uniporter dominant negative subunit beta)
- MICU1 (mitochondrial calcium uptake 1)
- PHPT1 (phosphohistidine phosphatase 1)
- SLC30A1 (solute carrier family 30 member 1)
